ZNF280C (zinc finger protein 280C)
Homo sapiens, ChEA3 tissue library, cervix

Content: genes co-expressed with the factor in samples of this tissue

Co-expressed genes (300):
MYCBPAP, CENPC, HOOK3, CD160, GGTA1P, PLEKHA3, EML5, TRIM13, LRP12, CHD1, MOBP, RPL19P11, RPL21P18, OFD1, NME7, CTC-498M16.3, AC008565.1, SIRT5, CEP83, CCDC198, UTP6, DCAF13, EVI5, RP11-157K17.5, CMTR2,
SGPL1, ZNG1E, GAS2L3, GCNA, ATP5MGL, NEK5, ARMC8, CEACAM8, RAPGEF6, HIKESHI, AC105339.1, MARCHF1, MCOLN2, RSBN1L, RP11-488L18.4, RP11-456P18.2, HMGB1P24, CHIT1, PIAS2, RP11-615I16.1, CFAP418, CD1A, ATF7IP2, SCYL3, REXO1L1P,
CNOT2, SLITRK2, ZFYVE16, CRLF3, FBP1, CDC42SE2, CEP290, PIK3CG, RP5-1056L3.3, SYNPO2L, ZNG1C, HS3ST1, CEP76, LRRC28, TLR10, MTBP, NCALD, RP11-9D8.1, GPM6A, CCDC186, RPL5P4, RP5-966M1.7, NEMF, PRRG3, KBTBD2,
RP11-608O8.2, SRFBP1, RPS5P2, BLM, CYP3A43, RRN3P3, FSD1L, SLC7A9, RRP15, B3GAT2, HTR1DP1, RP11-631M6.2, BBIP1, RP3-476K8.4, PIGP, MTPAP, NCF1, EIF2S2P5, HACE1, AC019181.3, RP11-709A23.2, CLEC2D, GPBP1, TUT7, AC005176.2,
HSP90AA5P, RP11-162G10.1, APOOL, TMEM163, FAM204A, DKK2, TMEM126A, SP4, PHC3, GMFB, DNAJB14, RP11-175B9.3, MAS1, TSSC2, DNAL1, MTRNR2L3, RC3H1, TBK1, AC159540.14, ZNF660, CWF19L2, SMC6, CCR6, CEP43, CCDC144A,
C3orf49, RGS16, SETP5, PRDM9, CCDC159, RBM25, NHLRC3, METTL25, RP13-228J13.6, NANOG, GS1-124K5.2, CREBRF, LDB3, RAD52, CARD8, FAM3B, CCDC126, PIK3C3, CRYZL1, NT5DC3, SAMD12, WASHC4, RP11-435F13.2, CRPPA, ZNF222,
FBXW12, EYA3, WTAP, HTN3, NRIP3, DNAJC5B, AKR1B10P2, CNOT6L, CHRNA6, CGRRF1, PIGF, ZBTB10, PMS2P9, DDX52, RP11-340I6.6, SCRG1, MIER1, SRSF7, CHEK1, CTD-2015H6.2, GSAP, TMEM68, SMC5, BLOC1S2, RASGRP4,
NTNG1, MTMR9, TVP23C, ZNG1F, DNASE1L3, QRSL1, TSLIG1, NPHP3, FSBP, AC016712.1, ZKSCAN3, S100B, ACTN2, R3HCC1L, RABGAP1L, SRBD1, LIPG, RP11-705C15.2, ZBTB8A, CTD-2245F17.3, MIER3, FZD3, PPID, ERC2, AP5S1,
PYROXD1, TAGLN2P1, KLRG1, NOS1, RBM41, KIN, PCDH15, ANKUB1, FOXP1, IDNK, MCF2L2, IL2, RPS6KA6, LCOR, PDCD6IPP1, SLAMF6, HDIP1, AC010492.2, PDCD5P1, RP11-99A14.1, CHORDC1, MRPS33P2, ELOCP14, ELOCP7, MARCHF3,
NDUFA5P12, EFHB, NACAP7, BOLA2P1, HLA-DRB8, PPP1R2C, RP11-665E10.1, MRPS21P1, RPL17P3, ATF2, ABC7-481722F1.1, AQP7P2, RP11-163O19.10, RCHY1, DPRXP4, BEND2, RP3-525L6.2, LRRIQ4, HMGCS2, XRN1, RP11-1099M24.7, RPS17P2, GDNF, SLC25A5P2, MORN3,
POLK, CCDC82, MYO9A, RPL12P25, SNRPD2P1, ST13P18, NRBF2P3, VPS26C, CRIPTO3, AL356053.1, CCL17, AC092570.3, WDR31, AQP8, CSF2, NRBF2P4, ZNF570, GUCA2A, SLC36A4, RPL23AP43, LAIR2, RP11-247I13.3, USP15, B3GALT2, POGLUT1,
REG1A, ZFP91-CNTF, TLDC2, MTND4LP30, LYRM7, ERBIN, STXBP3, HSD17B7P2, GPALPP1, NABP1, MLANA, RP11-188I24.1, LY9, GPA33, STARD3NL, OR7D2, RP11-432B6.3, VPS41, SLC17A4, ATG12, ARFGAP3, SLC60A2, HS3ST3B1, TASP1, RP11-18B3.2
